Gene list: Flavanones
Species: Homo sapiens
Database: Harmonizome dataset CTD Gene-Chemical Interactions
Description: Members of the class of flavans with a 3,4-dihydro-2-aryl-2H-1-benzopyran-4-one skeleton and its substituted derivatives. (Chemical Entities of Biological Interest Ontology, CHEBI_28863)
Link: http://ctdbase.org/detail.go?type=chem&acc=D044950
Set type: chemical
Association: gene-chemical associations by manual literature curation
Measurement: association by literature curation

Genes (24):
- BAX (BCL2 associated X, apoptosis regulator)
- VEGFA (vascular endothelial growth factor A)
- MAPK3 (mitogen-activated protein kinase 3)
- BCL2 (BCL2 apoptosis regulator)
- H2AX (H2A.X variant histone)
- ATM (ATM serine/threonine kinase)
- CCND1 (cyclin D1)
- HIF1A (hypoxia inducible factor 1 subunit alpha)
- CHEK2 (checkpoint kinase 2)
- CASP3 (caspase 3)
- MTOR (mechanistic target of rapamycin kinase)
- CASP2 (caspase 2)
- CASP7 (caspase 7)
- MAPK1 (mitogen-activated protein kinase 1)
- MDM2 (MDM2 proto-oncogene)
- CCNA1 (cyclin A1)
- CCNB1 (cyclin B1)
- CYP19A1 (cytochrome P450 family 19 subfamily A member 1)
- PARP1 (poly(ADP-ribose) polymerase 1)
- TP53 (tumor protein p53)
- ATR (ATR checkpoint kinase)
- RPS6KB1 (ribosomal protein S6 kinase B1)
- CCNE1 (cyclin E1)
- CDKN1A (cyclin dependent kinase inhibitor 1A)
